Gene set: villus
Species: Homo sapiens
Database: Harmonizome dataset TISSUES Text-mining Tissue Protein Expression Evidence Scores
Description: Any of the small, slender, vascular projections that increase the surface area of a membrane. Important villous membranes include the placenta and the mucous-membrane coating of the small intestine. Each villus has a central core composed of one artery and one vein, a strand of muscle, a centrally located lymphatic capillary, and connective tissue that adds support to the structures. Covering the core of a villus is the surface mucous-membrane layer. This is mainly composed of two cell types: tall, narrow, columnar cells and goblet cells. (BRENDA Tissue and Enzyme Source Ontology, BTO_0003121)
Set type: tissue
Association: protein-tissue associations from automated text-mining of biomedical literature
Measurement: association by text-mining

Genes (757):
MUC2, MUC5B, LCT, SI, TFF3, CDX2, KRT7, MUC3A, ALPG, ALPP, ALPL, MUC6, CD79A, MUC4, TFF2, MUC1, CLCA1, LGR5, KRT20, ANPEP, SPDEF, GCG, PHF13, TFF1, ALPI,
CFTR, LYZ, IL13, PCNA, TREH, CD4, CDX1, CDH1, STAT6, OCLN, RETNLB, CSH1, MUC7, LAP3, CSH2, TP53, EGFR, AGR2, GOT2, ATOH1, DPP4, CHGA, NOTCH1, IGF1, KRT18,
CASP3, GAST, TGFB1, CLDN1, KLF4, ALB, ACP3, SLC26A3, CLDN7, MPO, DNAH8, TSPO, CCL11, SLC26A6, SST, PYY, FN1, KRT8, LTF, ODC1, CSN1S1, TJP1, TNF, FCGBP, TAC1,
MUC16, LGALS1, MMP9, FOXA2, VIP, NKX2-1, KRT14, FLT1, BAX, KRT5, SCGB1A1, TLR4, GLP2R, NRAS, DNTT, KRAS, FTL, ENPEP, GANAB, MUC17, FTH1, IL5, KRT4, PPY, CHRFAM7A,
SLC2A2, CD68, GCNT3, NTS, CCK, TNC, SOD2, APC, FABP1, A1BG, CLDN4, DCLK1, SYP, PGF, IL1B, MMP2, HRAS, ENO2, FOXA3, IL4, FABP2, FGF7, TMPRSS15, GANC, TSLP,
RAB3D, INS, AFP, NEUROG3, MARCKS, BBS2, MUC12, ELANE, CCND1, ICAM1, FOXJ1, MUC13, RBP1, CDKN1C, P2RY2, TF, CTBS, SPINK4, CAT, AK2, GRP, KRT3, RBP2, TLR2, RETN,
IL6, ISX, KLK1, IL11, MADCAM1, KRT13, CDKN2A, CALCA, HFE, HSD11B2, MUC19, MIB1, GAL3ST4, HBEGF, PAPPA, OLFM4, MLN, GCM1, SLC15A1, FCGRT, KLF5, TICAM2, GPX1, SOX9, FOXP4,
NONO, ACTG1, IL9, ASCL2, CD44, AQP3, PTCH1, KRT12, SLC2A5, TG, ACTB, IHH, IGFBP3, GPX2, REG3A, EPHB2, PHLDA2, GPX4, SLC5A11, ERBB2, MUC20, SLC6A19, PGR, VEGFA, MKI67,
AKT1, NOS3, RDH11, SLC11A2, GUCY2C, AQP4, GPX5, DNAI2, CLDN3, IGFBP1, ELF3, S100G, TIMP1, PSG9, DMBT1, HNF4A, IGF2, TFRC, HLA-G, AREG, ZNF184, CCL17, CXCL8, HLA-C, CDKN1A,
PIGF, HBA1, SSX2, SSUH2, HSPA4, GSTA3, OLFML1, CCL24, PTGER4, GSTA4, GSTA2, APOB, GSTA1, HBA2, NKX2-3, GIP, DLL4, AQP5, KRT19, F2R, PTGS2, REG3G, BTC, UNC13B, SFTPC,
MGAM, BPIFA1, MNX1, AQP10, EPHB3, SPINK1, MTTP, MOGAT2, ITLN2, GLB1, SLC39A4, GAL3ST2, CHRM3, YIPF6, CD34, ODAD4, IL10, BCL2, CRIP1, EPGN, HRH4, JUN, RSPO1, LZTFL1, UBE2D1,
CALM3, CALM2, CALM1, GLS, EDN1, CEACAM7, CALB2, GATA3, ESR1, GLS2, GSR, PAOX, SLC30A5, DEFA5, FGF2, SPMIP6, GATA4, ATP12A, LGALS7, ATP4A, PLG, ELMO3, TAP1, ANXA5, ENDOU,
NAPSA, MYD88, EZR, CALB1, CA2, SLC4A5, GGT1, NCAM1, NLRP6, LTB4R, NPR1, BPIFB1, CD86, BMI1, SDF4, CD5, EDNRA, SLC30A1, IL17A, FOXA1, CLCA2, SPRR1B, HSD17B6, TNFRSF1A, SLC19A1,
PIP, EPX, TACR1, LAMB2, SAP30L, CTSE, C6orf15, GATA5, HNF1A, MTOR, AKR1E2, VCAM1, CCR3, NOD2, GNAT3, LPA, RNASEH2A, GUSB, GAA, CYBRD1, SLC10A2, NPS, CEACAM1, GAPDH, PDE4A,
ITGB1, HEPH, FAM3D, EREG, SMAD2, EML2, ESYT2, APOBEC1, ST3GAL4, NT5E, DEFB105B, SYMPK, KRT15, SLC4A9, FABP6, NYNRIN, CDK4, PLA2G1B, DLL1, EFNB1, EIF2AK3, SLC30A4, UCN3, ERN2, UCN2,
SGSH, CYP3A4, TBL1X, FASLG, TGM2, AQP1, G6PD, HMX2, ADA, CBLIF, ACSL5, ARG1, CLCA4, LEP, TGFB1I1, APOC3, SNX18, TGFBR2, IVL, TLR5, ANGPT4, AXIN2, LGALS2, CCR1, TFPI2,
PPARG, VWF, VIL1, FOXP3, CGB7, HAMP, SLC9A3, DTX3, CGB5, CYSLTR2, NOG, FOS, SLC9A8, NLRP7, AQP8, TGFB2, F8, KPNA4, BMP4, ZG16, PLA2G2A, GHR, CHST14, SIM2, GALNT1,
LNPEP, MET, CGB3, HBE1, STX2, PNLIP, MTX1, CGB8, TTR, BEST2, TBL1Y, CCL5, GAL3ST3, ITGA6, EPCAM, CEACAM6, CLDN10, TIMP2, CA1, HMGCR, NFKBIZ, OXTR, ALOX15, KITLG, GHRL,
KNG1, ITLN1, SERPINA1, KATNA1, CPM, CD19, DR1, TGFB3, KLK13, EDN3, SRC, KLK3, FAM3C, BCOR, KRT16, NR1H4, MMP7, ST14, MMP1, ERVFRD-1, USE1, STAG2, HRH2, G6PC1, LRAT,
APOA4, THBD, RTP1, MMP3, SOAT2, SCGB3A1, CRIPT, CCL2, AQP9, BCL2L1, BTNL9, NIN, B3GAT1, CHI3L1, RAG2, BCL2L13, CRLF2, CCL7, PDZK1, CYP1A1, STX3, PLAU, IL1R1, CXCL10, MMP8,
FUT4, MAPK3, IGFBP2, HPGDS, MME, WNT3A, UBQLN3, CD9, SCNN1B, IL1A, DECR1, HAS1, FGF10, TLR3, H2AX, SPINT1, CCR5, AIRE, PLAC1, CCL20, TNFRSF25, ARHGEF18, GALNT6, SLC60A2, CAGE1,
RPL29, CMA1, MMP14, TM4SF4, HOXA5, ANO1, PGLYRP1, GGCT, TMF1, TRIM47, NDUFS8, MOGAT3, SLAMF1, PNMA2, PRNP, APLNR, PPIG, GYPC, NHERF2, PRKG2, HP, MYO1A, SDR9C7, SDC1, NPY,
KDR, TLR7, B3GALNT1, HIF1A, TGM1, FGF1, ITGAM, HPR, HECW1, NOS2, ADSL, MAPK14, TMEM259, SCARB1, ITGA2, LYVE1, DESI2, DBI, RPS29, DCC, TBCC, JAG1, UNC13C, ITGA10, CD22,
GPR148, SMURF2, MYO5B, GJA1, GRIK4, MSI1, FCGR2C, CXCR3, ROBO1, PTPRC, BCHE, CLDN18, CTSB, SLC27A4, MIR187, IL18, AGA, VIPR1, CXCR2, CD36, ABCB1, NEUROD1, IL22, RIPK3, B2M,
TIE1, KRT17, MOSPD3, SHH, AMACR, COASY, VAMP8, CHID1, EDNRB, OTOG, FCGR2B, CEL, SLC2A1, COTL1, SLCO4C1, TFE3, ANXA13, SFRP5, SNX2, DPYSL4, TTPA, PIK3CA, ACSBG1, AXIN1, CST2,
LAPTM4B, DBN1, PPP3R1, SFTPB, EPC2, EMSY, MT1M, MTUS1, EPHA8, ARHGAP5, ERC1, ATP6V1A, FGGY, CLEC2A, GPR32, FRK, IL33R, MARK2, SYT2, EDEM1, AKTIP, IL17RC, CLCN3, NAP1L1, CHST5,
BEST4, SHOX2, WT1, AR, AGR3, GFI1, HDAC8, SFN, GADD45GIP1, MYO5C, LGALS7B, SLC7A3, CTNNAL1, PIM1, PGLYRP4, DTX1, MID1, IL27RA, IFT88, IPO13, MIRLET7C, ABCG2, COLEC10, ADHFE1, RBPJ,
SERPINB4, TP63, CHIA, PDZK1IP1, KRT10, SS18, REEP1, SLC25A29, CAPN8, TBX21, GCNT4, SERPINA4, CXCL1, TRAF4, HOXD11, MACF1, ABCC5, MAML2, NAALAD2, HOMER3, DDIT4, DOK3, PI3, CSF2, DES,
GLDN, LHX9, MAN2A1, MLH1, ALYREF, HOPX, PAX6, CITED1, CCL22, TGIF1, ATP6V0A1, TFEB, CTNNB1, SPRR2A, LCTL, HOXB13, CLDN6, HRH1, SLC25A30, PPM1D, XBP1, SLC7A2, FBLIM1, HOXC8, CCR2,
AHRR, PYCARD, SFTPD, AMT, HOXA11, SCGB3A2, AMY2A, SSX1, GCNT1, PGLYRP2, CCR6, TCF21, PDPN, REG4, CIC, IL13RA2, C1GALT1, POFUT1, SLPI, PROS2P, PAX8, HBG1, REG1B, SLC6A14, IL17F,
TLE1, FUT2, DUSP10, PDCL, CRNN, REG1A, MERTK
